hsa-miR-1825
Homo sapiens, Harmonizome dataset TargetScan Predicted Nonconserved microRNA Targets

microRNA 1825. microRNAs (miRNAs) are short (20-24 nt) non-coding RNAs that are involved in post-transcriptional regulation of gene expression in multicellular organisms by affecting both the stability and translation of mRNAs. miRNAs are transcribed by RNA polymerase II as part of capped and polyadenylated primary transcripts (pri-miRNAs) that can be either protein-coding or non-coding. The primary transcript is cleaved by the Drosha ribonuclease III enzyme to produce an approximately 70-nt stem-loop precursor miRNA (pre-miRNA), which is further cleaved by the cytoplasmic Dicer ribonuclease to generate the mature miRNA and antisense miRNA star (miRNA*) products. The mature miRNA is incorporated into a RNA-induced silencing complex (RISC), which recognizes target mRNAs through imperfect base pairing with the miRNA and most commonly results in translational inhibition or destabilization of the target mRNA. The RefSeq represents the predicted microRNA stem-loop. [provided by RefSeq, Sep 2009] (NCBI Entrez Gene Database, 100302183)

Link: http://www.targetscan.org/cgi-bin/targetscan/vert_70/targetscan.cgi?mirg=hsa-miR-1825
Set type: microRNA
Association: target gene-microRNA associations predicted using nonconserved miRNA seed sequences
Measurement: association by computational motif search

Genes (404):
TMEM260, ZNF93, ZNF551, ZNF782, DSEL, GCFC2, SERPINB8, TLCD5, MAP7, PIGZ, CPZ, DHX58, BEND6, DCDC2, TIAM1, HAO1, GCH1, VPS13A, TRIM55, FUT9, SZT2, CHRFAM7A, RPS6KA5, DGKE, GALM,
HAS2, TMEM217, GALNT4, GTF3C4, ZNF577, ADAMTSL5, S100G, CLRN1, CHFR, ZNF197, TRIM45, XYLT2, POC1B-GALNT4, RNF43, TMOD4, NUCKS1, TMEM242, FABP3, GRIA4, ARAP3, WDR20, LOC100287036, SLC2A12, PRNP, C11orf86,
MCM10, ZDHHC16, ADCY7, FMN1, KLF17, PPP1R37, TRMT10A, LCA5, CD40, TIMM17A, ZNF473, PSAP, FARP2, GFM2, ARRDC3, LTK, UBE2L6, OPALIN, MOB3C, RPL37, ADRA2A, DYNLL2, DCPH1, NPTX2, DSC3,
CD300LB, ZWILCH, CIB4, CYREN, CPAP, CD200, DPPA4, NTSR1, TRIM10, NXPH3, OR9Q1, ENTREP3, NIPA1, ELOC, ITGB8, RMND5B, BNIP5, ZNF488, TEX19, SMIM12, PTPRU, CCDC88B, C7, VRTN, SPATS2,
PPARD, KDM8, MAP1B, TBC1D21, GJB4, CDK9, F2R, RHD, BAALC, AVPR1B, THAP2, C2orf68, H2AZ2, URB2, NLGN3, STRA6, RAB11A, SRGAP2, PRR23A, PRSS33, SPINDOC, CENPO, MYOZ3, GPR88, NTRK2,
NPTXR, MYO9B, HES2, CDHR1, AFG3L2, KSR2, ATP6AP1, UBE2Z, USP38, SMIM3, ATP8B4, NCAM1, AIFM3, KLHL7, BEST3, ERBIN, SEPTIN9, CHRNA7, STARD3, KCNC4, POM121, OAS3, AP5S1, WASHC2C, TMEM9,
EP400, SIDT2, CLEC10A, GOLGA6L10, RIC8B, GCA, SLC11A1, MDGA1, PSMC3IP, GALNT17, HOXB1, FBH1, LRAT, RNF24, CWC25, CFC1, TMEM94, MPDZ, RRP1, STK35, GLB1L2, CFC1B, RNF217, GABRE, ANHX,
WASHC2A, ZNF17, CTNNA2, ARL4A, ARSA, LRATD2, FUT7, XPO6, HOXC5, PANX1, UCHL5, RRAGD, TKTL2, ENDOD1, CSTL1, JRK, DUSP9, DPP9, PDE7B, VPS33A, TMEM237, GABRA1, MS4A14, SLC39A9, ZNF558,
KRT10-AS1, SP6, SCAF11, RFX3, LYPD8, SPG7, ESYT3, SLC22A3, ABCA6, ACACA, CNPY4, GPKOW, CDHR5, OXA1L, SLC24A3, LTAP1, FNDC3A, PLPP2, KLF10, ZNF784, UCK1, ZNF530, TP73, LDOC1, IKBKB,
FBXO34, SS18, GARIN6, PWWP3B, RNASEL, VGLL2, RPGR, ADCY2, DIPK2A, PPP1R13L, RASSF4, SANBR, DENND3, NIT1, CDK3, DENND6A, DMRTB1, SEC11A, PDE11A, ELOVL2, ENKUR, ARMC8, RPS6KB1, NEXMIF, DNAJC10,
GPR85, CETN2, PIGA, PKD1L1-AS1, FCRL2, IFFO1, ARMH3, SGCB, AGBL4, CRX, C1GALT1C1, BTF3L4, MMP28, GRIN2C, EML5, ZNF182, OLFML2A, SPACA1, EXOC7, ANKS6, TUBB6, ASPH, MEF2A, OVOL1, SFXN1,
LRRC14, TOM1L2, SLC5A9, PCDH10, LRRC38, NANOGNB, F11, ARPP19, DNAJC15, ARHGEF15, NRK, PDE1C, PIGN, ITGAL, WDR82, SP2, AARS2, PIP4K2A, KIAA1755, PKP3, SIRT7, RTN3, IQCK, ASB13, VCAM1,
PRXL2B, ITGAD, ARFIP2, LRRC4, DTNA, LY75, ARPIN-AP3S2, NKD1, STS, ALDH5A1, TMEM267, RAB11FIP1, ZNF605, SMARCA2, CYTH4, CANT1, ACADSB, SGTB, GPN2, G6PC1, MDGA2, MTMR10, IL33R, AP3S2, LPL,
LAMC2, ELMO1, ST8SIA3, ERBB2, TMEM150A, GP5, SAR1B, HTR5A, ZNF319, MYCBP, PLEKHH1, TM7SF3, FGFR2, ATPAF2, CYP2B6, PAQR5, KANK2, TRAPPC10, SULT1C2, ZNF747, KCNK3, RAP2A, PHF24, LRRTM4, ZBTB33,
LPAR5, MATCAP2, GLUL, DOK6, ASB6, CARF, OTUD4, SLC35F1, PKDCC, KLF13, ZSCAN25, COX6A1, MBL2, DHCR24, TXLNA, S1PR1, TGM1, AGTR1, YWHAH-AS1, LYRM7, G6PC2, NAT9, FAM20A, SF3B5, ZNF385C,
SUMF2, OTUD5, GOLGA6A, JAK1, KRT37, STAR, TMEM167A, PTPN11, PPP1R17, TRIM6, SMIM13, EXTL2, KRT8, TMBIM1, CA12, ST3GAL1, TATDN2, RELL1, NUFIP2, ACSBG1, RPAP3, GOLGA6B, ACAA1, PLPPR5, ZNF574,
UBAC2, PRMT2, MACC1, DMKN
